Organism: Mus musculus
Source: MSigDB 2026.2.Mm, Mammalian Phenotype Ontology

Members (5):
- Atp7a (ATPase, copper transporting, alpha polypeptide)
- Cux1 (cut-like homeobox 1)
- Prss8 (serine protease 8 (prostasin))
- Sgk3 (serum/glucocorticoid regulated kinase 3)
- Tgfa (transforming growth factor alpha)

Set: MP_KINKED_VIBRISSAE
sharp bends in the stiff hairs that project from the face around the nose of most mammals, and which act as touch receptors
Exact source: MP:0001278
